# Adeno-associated virus 3B capsid protein VP1

Organism: Homo sapiens
Source: Enrichr library Virus-Host PPI P-HIPSTer 2020
Set type: human proteins that interact, or are predicted to interact, with a virus or viral protein
Resource: http://phipster.org/

Genes (37):
IGSF6, CD4, THY1, IGSF8, TRGV3, JAM3, SIRPA, CTLA4, YWHAE, STAT1, CD8B, PTPRD, JAML, CD244, YWHAQ, HAPLN1, SIRPB1, BRCA1, SCN1B, LSAMP, VCAM1, VPREB3, GRB2, Q6P2N6, SIRPB2,
ITGA4, GPA33, IGSF3, CD101, IGSF9, NPM1, CD8A, NPTN, YWHAZ, MXRA8, CD7, FN1
